# Hypofibrinogenemia

Organism: Homo sapiens
Source: Harmonizome dataset DisGeNET Gene-Disease Associations
Set type: disease
Association: gene-disease associations curated from genetic association studies
Measurement: genetic association by data aggregation from genome-wide association and other genetic association studies

Decreased concentration of fibrinogen in the blood. (Human Phenotype Ontology, HP_0011900)

Genes (58):
AHCY, ALB, ANK1, ASPG, ASRGL1, BCOR, CD46, CFH, CFI, COX8A, CYLD, EPB42, F10, F2, F3, FANCB, FGA, FGB, FGG, FIP1L1, GNA14, HAVCR2, IL10, IL2, IL2RG,
IL6, IRF2BP2, MYOM2, NABP1, NGLY1, NPM1, NUMA1, OTOR, PLAT, PLAU, PML, PRF1, PRKAR1A, RARA, RHOF, RNF34, SERPINC1, SLC4A1, SLC7A7, SPTA1, SPTB, STAT3, STAT5B, STX11, TAT,
TBCD, TBL1XR1, TNMD, UNC13D, VTN, VWF, XIAP, ZBTB16

Link: https://www.disgenet.org/browser/0/1/0/C0553681
